miR-551-3p
Mus musculus, TargetScan Mouse

Method: predicted from conserved seed matches in 3' UTRs; 8mer sites are usually the strongest, then 7mer-m8 and 7mer-A1

Predicted targets whose best site is 7mer-1a (3):
Mef2c Nhej1 Scrib

Predicted targets whose best site is 7mer-m8 (1):
Zfp36

Predicted targets whose best site is 8mer (4):
- Adgrl1 (adhesion G protein-coupled receptor L1)
- Ctif (CBP80/20-dependent translation initiation factor)
- Erbb4 (erb-b2 receptor tyrosine kinase 4)
- Osbpl6 (oxysterol binding protein-like 6)
